hereditary spastic paraplegia 79B
Rattus norvegicus, Alliance of Genome Resources disease annotations

A hereditary spastic paraplegia characterized by onset of spastic paraplegia and optic atrophy in the first decade of life that has material basis in homozygous or compound heterozygous mutation in the UCHL1 gene on chromosome 4p13.

Identifier: DOID:0112344
Synonyms: autosomal recessive spastic paraplegia 79B; early-onset progressive neurodegeneration-blindness-ataxia-spasticity syndrome; NDGOA; neurodegeneration with optic atrophy, childhood-onset; SPG79B
Parent terms: is a autosomal recessive disease; is a hereditary spastic paraplegia
Evidence codes: IEA electronic annotation

Associated genes (1):
- Uchl1 (ubiquitin C-terminal hydrolase L1): implicated via orthology, IEA based on UCHL1 (Hsa)
